# MP_ABNORMAL_LARGE_INTESTINE_CRYPTS_OF_LIEBERKUHN_MORPHOLOGY

Organism: Mus musculus
Source: MSigDB 2026.2.Mm, Mammalian Phenotype Ontology

any structural anomaly of the tubular intestinal glands found in the mucosal membranes of the large intestine

Members (53):
Nfil3, Lypd8, Il22, Sav1, Tmpo, Klf4, Muc2, Gpa33, Myc, Ltbp4, Akr1b8, Tmem132a, Tcf7l2, Lpo, Misp, Fam3d, Agr2, Kras, Slc12a2, Igf2bp1, E2f4, Apc, Pycard, Bdnf, Abcb1a,
Gnai2, Klf5, Lep, Vdr, Esr2, Ndst4, Adamts18, Btbd8, Nlrp6, Slc9a8, Cftr, Slc26a3, Fgf10, Guca2a, Cyrib, Hdac2, Zranb1, Nup35, Tlr2, Gfus, Tmem258, Tvp23b, Prkdc, Fpr2, Il2,
Il17re, Ednrb, Gimap5

Exact source: MP:0004842
